Organism: Homo sapiens
Source: Probes & Drugs

Targets (39):
- CSNK1A1 (casein kinase 1 alpha 1): biochemical pActivity 5.48
- MAP2K1 (mitogen-activated protein kinase kinase 1): biochemical pActivity 5.52
- ACVR2B (activin A receptor type 2B): biochemical pActivity 6.04
- CSNK1D (casein kinase 1 delta): biochemical pActivity 6.82
- MELK (maternal embryonic leucine zipper kinase): biochemical pActivity 5.08
- FLT3 (fms related receptor tyrosine kinase 3): biochemical pActivity 5.15
- STK16 (serine/threonine kinase 16): biochemical pActivity 5.7
- STK26 (serine/threonine kinase 26): biochemical pActivity 5.66
- STK10 (serine/threonine kinase 10): biochemical pActivity 5.49
- TESK2 (testis associated actin remodelling kinase 2): biochemical pActivity 7.75
- CLK3 (CDC like kinase 3): biochemical pActivity 5.46
- PDGFRB (platelet derived growth factor receptor beta): biochemical pActivity 5.44
- FGFR1 (fibroblast growth factor receptor 1): biochemical pActivity 5.42
- LIMK1 (LIM domain kinase 1): biochemical pActivity 5.73
- TAOK2 (TAO kinase 2): biochemical pActivity 5.76
- TGFBR1 (transforming growth factor beta receptor 1): biochemical pActivity 5.61
- NLK (nemo like kinase): biochemical pActivity 6.35
- CAMK4 (calcium/calmodulin dependent protein kinase IV): biochemical pActivity 5.22
- MAP3K11 (mitogen-activated protein kinase kinase kinase 11): biochemical pActivity 5.43
- TAOK1 (TAO kinase 1): biochemical pActivity 5.96
- DDR2 (discoidin domain receptor tyrosine kinase 2): biochemical pActivity 6.86
- RET (ret proto-oncogene): biochemical pActivity 5.79
- RIPK2 (receptor interacting serine/threonine kinase 2): biochemical pActivity 6.75
- MAP4K2 (mitogen-activated protein kinase kinase kinase kinase 2): biochemical pActivity 4.8
- BMPR1B (bone morphogenetic protein receptor type 1B): biochemical pActivity 6.91
- CSNK1E (casein kinase 1 epsilon): biochemical pActivity 6.8
- PTK6 (protein tyrosine kinase 6): biochemical pActivity 5.68
- PRKCA (protein kinase C alpha): biochemical pActivity 4.66
- ACVR1B (activin A receptor type 1B): biochemical pActivity 6.12
- MAP2K2 (mitogen-activated protein kinase kinase 2): biochemical pActivity 5.72
- MAP4K4 (mitogen-activated protein kinase kinase kinase kinase 4): biochemical pActivity 5.42
- ACVR1 (activin A receptor type 1): biochemical pActivity 7.4
- MAP2K5 (mitogen-activated protein kinase kinase 5): biochemical pActivity 5.47
- RIPK3 (receptor interacting serine/threonine kinase 3): biochemical pActivity 5.62
- PKN3 (protein kinase N3): biochemical pActivity 7.89
- DDR1 (discoidin domain receptor tyrosine kinase 1): biochemical pActivity 6.05
- DCK (deoxycytidine kinase): biochemical pActivity 5.21
- BMPR1A (bone morphogenetic protein receptor type 1A): biochemical pActivity 5.89
- MAP3K1 (mitogen-activated protein kinase kinase kinase 1): biochemical pActivity 5.98

Compound: Sapanisertib
